developmental and epileptic encephalopathy 9
Homo sapiens, Rat Genome Database disease ontology annotations

A developmental and epileptic encephalopathy characterized by seizure onset in infancy and mild to severe intellectual impairment in females that has material basis in heterozygous mutation in the gene encoding protocadherin-19 (PCDH19) on chromosome Xq22.

Identifier: DOID:0060848
Synonyms: convulsive disorder and mental retardation; DEE9; early infantile epileptic encephalopathy 9; early infantile female-limited epilecptic encephalopathy; EFMR; EIEE9
Parent terms: is a X-linked dominant disease; is a developmental and epileptic encephalopathy; is a intellectual disability
Evidence codes: EXP inferred from experiment; IAGP association of genotype and phenotype

Genes annotated directly (3):
- LOC125467768: IAGP from ClinVar PMID:28492532
- PCDH19 (protocadherin 19): EXP from CTD; IAGP from ClinVar; IAGP from OMIM; 31 more
- KCNC2 (potassium voltage-gated channel subfamily C member 2): IAGP from ClinVar PMID:25741868
